PMC2763047__F2
Homo sapiens, Harmonizome dataset PFOCR Pathway Figure Associations 2024

The Fibroblast Growth Factor Receptor Signaling Pathway in Non-Small Cell Lung Cancer. (Pathway Figure Optical Character Recognition, )

Study: PMC2763047
Link: https://pfocr.wikipathways.org/figures/PMC2763047__F2.html
Set type: pathway
Association: protein-pathway associations extracted from figures in published literature
Measurement: association by literature curation

Genes (12):
- FGF2 (fibroblast growth factor 2)
- FGFR2 (fibroblast growth factor receptor 2)
- IGF2 (insulin like growth factor 2)
- TGFA (transforming growth factor alpha)
- IGF1 (insulin like growth factor 1)
- AREG (amphiregulin)
- FGF9 (fibroblast growth factor 9)
- IGF1R (insulin like growth factor 1 receptor)
- FGFR1 (fibroblast growth factor receptor 1)
- EGFR (epidermal growth factor receptor)
- HGF (hepatocyte growth factor)
- EREG (epiregulin)
